Factor: dao-5 (Nucleolar protein dao-5)
Species: Caenorhabditis elegans
Database: GTRD 18.06
Method: at least one ChIP-seq meta-cluster of the factor in the promoter, -1000 to +100 bp from the transcription start site

Bound genes (44):
- C02B4.8 (ncRNA)
- C02B4.t2 (tRNA-Tyr)
- C04A11.t1 (tRNA-Leu)
- C33G3.12 (ncRNA)
- C33G3.t2 (tRNA-Lys)
- C46C2.12 (ncRNA)
- C51F7.3 (ncRNA)
- C51F7.4 (ncRNA)
- C53B7.8 (ncRNA)
- D1046.11 (ncRNA)
- D1046.6 (ncRNA)
- D1046.t1 (tRNA)
- F32E10.10 (ncRNA)
- F38E11.14 (ncRNA)
- K12H4.5 (uncharacterized protein)
- M106.6 (ncRNA)
- pck-2 (Phosphoenolpyruvate carboxykinase)
- R01H5.2 (ncRNA)
- R01H5.t1 (tRNA-Thr)
- rpi-2 (Protein XRP2)
- rpl-3 (Large ribosomal subunit protein uL3)
- rpr-1 (ncRNA)
- sec-61.B (Protein transport protein Sec61 subunit beta)
- spcs-3 (Signal peptidase complex subunit 3)
- sre-23 (Serpentine Receptor, class E (Epsilon))
- T03F7.14 (ncRNA)
- T03F7.8 (ncRNA)
- T06C12.16 (ncRNA)
- T19B4.8 (ncRNA)
- T19B4.9 (ncRNA)
- trap-3 (Translocon-associated protein subunit gamma)
- W01C9.6 (ncRNA)
- W02G9.9 (ncRNA)
- W02G9.t1 (tRNA-Thr)
- W05B2.8 (ncRNA)
- wrt-3 (Warthog protein 3)
- Y23H5B.10 (ncRNA)
- Y23H5B.7 (pseudo)
- Y38F2AR.16 (ncRNA)
- Y75B12B.11 (DUF7808 domain-containing protein)
- Y75B12B.12 (ncRNA)
- ZK265.10 (ncRNA)
- ZK994.7 (ncRNA)
- ZK994.t2 (tRNA-Lys)
